germ-line stem-cell niche homeostasis (GO:0060250)
Drosophila melanogaster, FlyEnrichr library GO Biological Process 2018

Set type: genes annotated to a Gene Ontology biological process

Genes (10):
- RanBPM (Ran-binding protein M)
- shv (shriveled)
- N (Notch)
- CG46339 (uncharacterized protein)
- InR (Insulin-like receptor)
- Ilp2 (Insulin-like peptide 2)
- tai (taiman)
- Ote (Otefin)
- Mgtor (Megator)
- chico (chico)
